Disease: reflex epilepsy
Species: Caenorhabditis elegans
Database: Alliance of Genome Resources disease annotations
Description: A variable age at onset electroclinical syndrome that is consistently induced by identifiable and objective-specific triggers, which may be an afferent stimulus or by the patient's own activity.
Identifier: DOID:2548
Synonyms: AGS; cursive epilepsy; Cursive Reflex Epilepsy (Running); Decision Making Reflex Epilepsy; eating-induced epilepsies; Eating Induced Epilepsy
Parent terms: is a variable age at onset electroclinical syndrome
Evidence codes: IEA electronic annotation

Associated genes (5):
- osm-9 (Ion transport domain-containing protein): implicated via orthology, IEA based on Trpv1 (Rno)
- ocr-4 (Ion transport domain-containing protein): implicated via orthology, IEA based on Trpv1 (Rno)
- gta-1 (putative 4-aminobutyrate aminotransferase, mitochondrial): implicated via orthology, IEA based on Abat (Rno)
- irk-3 (IRK_C domain-containing protein;Inward rectifier potassium channel C-terminal domain-containing protein): marker via orthology, IEA based on Kcnj10 (Rno)
- ocr-1 (ANK_REP_REGION domain-containing protein;Ion transport domain-containing protein): implicated via orthology, IEA based on Trpv1 (Rno)
